# Abacavir metabolism

Organism: Rattus norvegicus
Source: Reactome, Enrichment Map gene sets
Note: members projected from human orthologs

Genes (2):
- Adh1c (alcohol dehydrogenase 1C (class I), gamma polypeptide)
- Nt5c2 (5'-nucleotidase, cytosolic II)

Identifier: 10186153
